acrosomal membrane
Homo sapiens, miEAA, miRPathDB GO Cellular component mature

microRNAs (1):
- hsa-miR-652-3p
